TMEM140 (Homo sapiens): relations recorded in curated interaction databases

TMEM140 interacts with APH1A (IntAct/BioGRID) [PMID 32296183]; AQP6 (IntAct/BioGRID) [PMID 32296183]; ASGR2 (IntAct/BioGRID) [PMID 32296183]; CD22 (IntAct/BioGRID) [PMID 32296183]; CD53 (IntAct/BioGRID) [PMID 32296183]; CD79A (IntAct/BioGRID) [PMID 32296183]; CGRRF1 (IntAct/BioGRID) [PMID 32296183]; CLDN5 (IntAct/BioGRID) [PMID 32296183]; CLDN7 (IntAct/BioGRID) [PMID 32296183]; CLEC17A (IntAct/BioGRID) [PMID 32296183]; CLRN1 (IntAct/BioGRID) [PMID 32296183]; CREB3 (IntAct/BioGRID) [PMID 21516116, 31515488]; EBP (IntAct/BioGRID) [PMID 32296183]; EMC7 (BioGRID) [PMID 33961781]; FAM209A (IntAct/BioGRID) [PMID 32296183]; FAM210B (IntAct/BioGRID) [PMID 32296183]; FCER1G (BioGRID) [PMID 32296183]; FNDC9 (IntAct/BioGRID) [PMID 32296183]; GOLM1 (IntAct/BioGRID) [PMID 32296183]; GPR152 (IntAct/BioGRID) [PMID 32296183]; GPR42 (IntAct/BioGRID) [PMID 32296183]; HHLA2 (IntAct/BioGRID) [PMID 32296183]; HNF1A (BIND) [PMID 14988562]; HNF4A (BIND) [PMID 14988562]; HSD17B13 (IntAct/BioGRID) [PMID 32296183].
TMEM140 interacts with IFNGR2 (IntAct/BioGRID) [PMID 32296183]; KCNJ8 (IntAct/BioGRID) [PMID 32296183]; KRTAP10-8 (IntAct/BioGRID) [PMID 32296183]; LMNA (BioGRID) [PMID 24623722]; LY6E (IntAct/BioGRID) [PMID 32296183]; MFF (IntAct/BioGRID) [PMID 32296183]; MGST3 (IntAct/BioGRID) [PMID 32296183]; MILR1 (IntAct/BioGRID) [PMID 32296183]; MS4A3 (IntAct/BioGRID) [PMID 32296183]; MSMO1 (IntAct/BioGRID) [PMID 32296183]; NDUFB5 (BioGRID) [PMID 33961781]; PDZK1IP1 (IntAct/BioGRID) [PMID 32296183]; PSCA (BioGRID) [PMID 32296183]; RMDN3 (IntAct/BioGRID) [PMID 32296183]; SCN3B (IntAct/BioGRID) [PMID 32296183]; SHISAL1 (IntAct/BioGRID) [PMID 32296183]; SIT1 (IntAct/BioGRID) [PMID 32296183]; SLC38A2 (BioGRID) [PMID 33961781]; SLC39A9 (IntAct/BioGRID) [PMID 32296183]; SPACA1 (IntAct/BioGRID) [PMID 32296183]; STMN3 (BioGRID) [PMID 33961781]; STOM (IntAct/BioGRID) [PMID 32296183]; STXBP1 (BioGRID) [PMID 33961781]; SYNE4 (IntAct/BioGRID) [PMID 25416956]; TEX29 (IntAct/BioGRID) [PMID 32296183].
TMEM140 interacts with TMEM182 (IntAct/BioGRID) [PMID 32296183]; TMEM205 (IntAct/BioGRID) [PMID 32296183]; TMEM207 (IntAct/BioGRID) [PMID 32296183]; TMEM9 (IntAct/BioGRID) [PMID 32296183]; TMX2 (IntAct/BioGRID) [PMID 32296183]; TSPAN12 (IntAct/BioGRID) [PMID 32296183]; TSPO2 (IntAct/BioGRID) [PMID 32296183]; VIRMA (BioGRID) [PMID 29507755].